Organism: Bos taurus
Source: Gene Ontology annotations
Aspect: molecular function
Evidence codes: IBA biological aspect of ancestor; IEA electronic annotation

Genes annotated directly (2):
- AP2B1: contributes to, IEA
- AP2A2: contributes to, IEA | enables, IEA; IBA

Genes annotated directly: enables, IBA (8):
AP1G2, AP1M1, AP1M2, AP2M1, AP3M1, AP3M2, AP4M1, STON1

Genes annotated directly: enables, IEA (4):
AP1S3 AP2S1 AP1S2 AP1S1

GO term: clathrin-cargo adaptor activity
Bringing together a cargo protein with clathrin, responsible for the formation of endocytic vesicles.
Identifier: GO:0035615
Synonyms: clathrin adaptor activity; clathrin-associated adaptor activity
Parent terms: is a cargo adaptor activity
